DNLZ
Homo sapiens, Enrichr library BioPlex 2017

Set type: proteins that physically interact with the named protein or belong to its complex
Resource: http://bioplex.hms.harvard.edu/

Genes (19):
- ACTBL2 (actin beta like 2)
- ATG7 (autophagy related 7)
- ATPAF2 (ATP synthase mitochondrial F1 complex assembly factor 2)
- AURKAIP1 (aurora kinase A interacting protein 1)
- CCL14 (C-C motif chemokine ligand 14)
- CDK18 (cyclin dependent kinase 18)
- COX7A2 (cytochrome c oxidase subunit 7A2)
- ECHDC2 (enoyl-CoA hydratase domain containing 2)
- HSPA9 (heat shock protein family A (Hsp70) member 9)
- HUS1B (HUS1 checkpoint clamp component B)
- ISOC2 (isochorismatase domain containing 2)
- LDHAL6B (lactate dehydrogenase A like 6B)
- MRPL37 (mitochondrial ribosomal protein L37)
- PDK3 (pyruvate dehydrogenase kinase 3)
- PLA1A (phospholipase A1 member A)
- SERPINB11 (serpin family B member 11)
- SLC25A22 (solute carrier family 25 member 22)
- SUCLA2 (succinate-CoA ligase ADP-forming subunit beta)
- TUBB1 (tubulin beta 1 class VI)
